PMC7578429-Table 1.xlsx-Resistance-no-BCR-ABL1-Gene ABL1
Homo sapiens, Enrichr library Rummagene kinases

Study: PMC7578429
Set type: gene sets mined from supplementary tables of open-access papers
Resource: https://rummagene.com/

Genes (18):
ALK, AR, BRAF, BTK, CTNNB1, EGFR, ESR1, FLT3, KIT, MAP2K1, MAP2K2, MET, MTOR, NRAS, PDGFRA, PIK3CA, PTEN, SMO
